GO term: isocitrate dehydrogenase (NAD+) activity
Species: Mus musculus
Database: Gene Ontology annotations
Description: Catalysis of the reaction: isocitrate + NAD+ = 2-oxoglutarate + CO2 + NADH.
Identifier: GO:0004449
Synonyms: isocitrate dehydrogenase (NAD) activity; isocitrate:NAD+ oxidoreductase (decarboxylating); NAD dependent isocitrate dehydrogenase activity; NAD isocitrate dehydrogenase activity; NAD isocitric dehydrogenase activity; NAD-linked isocitrate dehydrogenase activity
Parent terms: is a isocitrate dehydrogenase [NAD(P)+] activity
Aspect: molecular function
Evidence codes: IBA biological aspect of ancestor; IEA electronic annotation; IMP mutant phenotype; ISO sequence orthology; ISS sequence or structural similarity

Genes annotated directly (2):
- Idh3a (isocitrate dehydrogenase 3 (NAD+) alpha): enables, IMP PMID:30478029; IEA; ISS; IBA; 1 more
- Idh3g (isocitrate dehydrogenase 3 (NAD+), gamma): enables, ISS
